Miichthys miiuy: curated Gene Ontology annotations
Source: UniProt-GOA
Evidence codes: ISS sequence or structural similarity

cytoplasm (cellular component, GO:0005737)
- HSP90 (Histidine kinase/HSP90-like ATPase domain-containing protein): located in, ISS (part of liver)

nucleus (cellular component, GO:0005634)
- HSP90: located in, ISS (part of liver)

response to estrogen (biological process, GO:0043627)
- HSP90: involved in, ISS (occurs in liver)
